# THAP11 (THAP domain containing 11) (part 1 of 5)

Organism: Homo sapiens
Source: UniBind robust binding sites
Method: ChIP-seq peaks with a well-placed motif match, within 1000 bases of a transcription start site; from most of the collection's experiments

Genes with a site, most supported first (12334):
C1orf159, PANK4, WRAP73, DFFA, MFN2, AL096840.2, USP48, STMN1, MIR3917, PAFAH2, WDTC1, ENSG00000224311, SESN2, PHACTR4, ENSG00000254553, ZBTB8B, TRAPPC3, THRAP3, LSM10, INPP5B, UTP11, ZNF691, ZNF691-DT, IPO13, ENSG00000288573,
TOE1, MUTYH, GPBP1L1, TCEANC2, TMEM59, MIR4781, SAMD13, TMED5, CCDC18, PHGDH, ZNF697, ACP6, BOLA1, VPS45, ENSG00000285184, APH1A, C1orf54, PRUNE1, LYSMD1, ENSG00000163156, PSMD4, SNX27, KCNN3, DPM3, SCAMP3,
LAMTOR2, UBQLN4, LMNA, MEX3A, TSACC, CCT3, MRPL24, PRCC, IGSF9, SUCO, TOR1AIP2, SWT1, TRMT1L, TPR, ODR4, ZC3H11A, ZBED6, DSTYK, RAB29, AC119673.1, CNIH4, B3GALNT2, ERO1B, EXO1, ENSG00000288723,
SDCCAG8, CEP170, ADSS2, ASB13, ABI1, ACBD5, AL160291.1, ZNF25, ZNF25-DT, ZNF33A, ZNF37A, ENSG00000283930, ZNF37BP, ZNF33B, LOC105378268, ZNF239, ZNF485, CAP1P2, ZNF32, UBE2D1, AL133551.1, DNAJB12, NUDT13, ZSWIM8, NUTM2B-AS1,
NUTM2E, LOC642361, WAPL, WAPL-DT, NUTM2A-AS1, LINC00863, RPP30, CPEB3, MARCHF5, ENTPD1-AS1, ARHGAP19, ARHGAP19-SLIT1, R3HCC1L, SLF2, AL138762.1, BTRC, PPRC1, PCGF6, MXI1, BUB3, LHPP, ABRAXAS2, C10orf143, PTDSS2, TSSC4,
CARS1, AC108448.3, IPO7, C11orf58, RPS13, MADD, CLP1, ATL3, MACROD1, PPP1R14B, PPP1R14B-AS1, ENSG00000289058, MEN1, PPP2R5B, CFL1, SF3B2, SLC29A2, AP001885.2, NDUFV1, NDUFV1-DT, NUMA1, LRRC51, LRTOMT, CLPB, FAM168A,
C2CD3, PPME1, PGM2L1, AP001085.1, MIR548AL, EMSY, EMSY-DT, RAB30, RAB30-DT, CCDC90B, ENSG00000255234, ALKBH8, ZW10, REXO2, BACE1, BCL9L, EI24, ACAD8, THYN1, CCDC77, WNK1, FKBP4, ITFG2-AS1, M6PR, CREBL2,
DDX47, FAM234B, CMAS, DNM1L, KMT2D, ESPL1, TARBP2, AC023509.3, CALCOCO1, SMUG1, RPS26, AC034102.3, RPL41, MYL6B, COQ10A, ENSG00000144785, CNPY2, HSD17B6, PRIM1, ARHGAP9, DCTN2, XPOT, CAND1, RLIG1, UBE2N,
MRPL42, VEZT, FGD6, LTA4H, WASHC3, HSP90B1, TTC41P, MIR3652, FAM222A, RNF10, LOC128071547, ZCCHC8, AC127002.2, ZNF605, LOC124903064, ZNF26, ZNF891, ZNF10, ENSG00000256825, ZNF268, CPAP, CDK8, UBL3, N4BP2L2, KPNA3,
AL136301.1, WDFY2, THTPA, GMPR2, NEDD8, NEDD8-MDP1, BRMS1L, AL162311.3, KLHL28, TOGARAM1, DAAM1, FNTB, VTI1B, RAD51B, ZFYVE1, POMT2, GSTZ1, CEP128, SEL1L, NRDE2, LGMN, DYNC1H1, SLC12A6, RAD51, RAD51-AS1,
TTBK2, LYSMD2, TMOD2, AC026770.1, ARPP19, CCPG1, PIERCE2, UBL7, UBL7-DT, PPCDC, ENSG00000260483, NEIL1, ENSG00000275645, HMG20A, PEAK1, MORF4L1, ZSCAN2, ENSG00000176700, ENSG00000291159, LUC7L, METTL26, UQCC4, NDUFB10, NTHL1, TSC2,
TRAF7, SNORD60, SNHG19, ENSG00000281010, SRRM2, SRRM2-AS1, ZNF263, CDIP1, CLEC16A, NTAN1, CCP110, ENSG00000262587, LCMT1P1, SGF29, AC020765.2, SH2B1, TUFM, HIRIP3, INO80E, TBX6, SRCAP, CTF1, FBXL19, FBXL19-AS1, STX4,
VKORC1, ENSG00000255439, BCKDK, ARMC5, AC026471.1, GPT2, RBL2, RPGRIP1L, FTO, DRC7, GINS3, AC009118.2, CNOT1, SLC38A7, ENKD1, C16orf86, NFATC3, SMPD3, AC099521.3, ZFP90, ST3GAL2, WDR59, CFDP1, AC009163.7, ADAT1,
WWOX, LOC112268165, HSBP1, CDH13-AS2, ENSG00000288849, BANP, CTNS, SHPK, ENSG00000262304, MED11, ACADVL, DLG4, TMEM102, CHRNB1, WRAP53, TP53, CYB5D1, NAA38, PEMT, SMCR8, TOP3A, SPECC1, SPECC1-DT, TMEM11, TMEM11-DT,
KSR1, RPL23A, SNORD42B, PSMD11, ORMDL3, LRRC3C, AC090844.2, MED24, CDC6, KAT2A, RAB5C, ENSG00000267261, ENSG00000267658, CNTD1, COA3, NMT1, DCAKD, HEXIM1, AC142472.1, KANSL1, KANSL1-AS1, ATP5MC1, MAP2K6, ENSG00000227036, SLC25A19,
H3-3B, UNK, MIR4738, WBP2, SNHG16, AC015802.4, MFSD11, SRSF2, ENSG00000267676, RALBP1, CTIF, DYM, SEC11C, RTTN, LOC105372180, CTDP1, CTDP1-DT, AC068473.5, TPGS1, ENSG00000266933, CDC34, POLRMT, POLR2E, ATP5F1D, LMNB2,
ZNF554, NCLN, APBA3, MRPL54, FSD1, FEM1A, AC005523.1, RPL36, CLPP, AC011491.3, TRIP10, GPR108, ZNF358, PNPLA6, ZNF317, DNM2, MIR638, TNPO2, RNASEH2A, BRME1, CC2D1A, SYDE1, C19orf44, CALR3, MVB12A,
AC010319.3, COPE, DDX49, ENSG00000266904, ZNF56P, ZNF30, ENSG00000270876, TMEM147, TMEM147-AS1, KMT2B, U2AF1L4, ENSG00000188223, PSENEN, ENSG00000267120, LIN37, PROSER3, ZNF146, ZNF565, ZFP14, ZNF566, ZNF566-AS1, AC092295.1, ZNF260, ZNF529, ZNF529-AS1,
ZNF461, ZNF567, ENSG00000225975, ZNF850, ZNF850-DT, ZNF790, ZNF345, ENSG00000291239, ZNF420, AC010632.1, ZNF383, ZNF875, ZNF527, ZNF570, ZNF569, ZNF540, ZNF571, ZNF781, ZNF573, ENSG00000267422, DPF1, SIRT2, NFKBIB, PSMC4, ZNF546,
ZNF780A, AC005614.1, ENSG00000269749, MAP3K10, RABAC1, CIC, ZNF45, ZNF221, ZNF155, ZNF223, ZNF284, ZNF224, ZNF225-AS1, ZNF225, ZNF234, ENSG00000289428, ZNF226, AC138470.2, ZNF227, ZNF233, ZNF112, ENSG00000267188, ZNF229, ZNF180, PPP1R13L,
FBXO46, IRF2BP1, TMEM160, TMEM143, GRWD1, NUCB1-AS1, FTL, LIN7B, RPS11, SNORD35B, SCAF1, PTOV1, PTOV1-AS1, VRK3, ZNF473, KCNC3, SYT3, ENSG00000269388, LINC01530, ZNF331, CACNG7, PPP1R12C, AC010327.8, DNAAF3, SYT5,
ZNF628, ENSG00000269859, ZNF444, ZNF582, ZNF582-DT, ZNF470, ZNF470-DT, ZNF71, ZIM2-AS1, ZNF17, ZNF749, ZNF772, ENSG00000268163, ENSG00000268266, ZNF419, ENSG00000268107, ZNF773, ZNF550, ZNF416, ZNF530, ZNF134, ZNF211, ZNF551, ENSG00000269026, ZNF776,
ZNF552, ZNF587B, ZNF587, ZNF417, ENSG00000269476, ZNF606, ZNF606-AS1, LOC124904784, ZNF274, ZNF8-ERVK3-1, ZNF8-DT, ZNF8, ZSCAN22, LOC105372480, ZNF324, RPL23AP79, ENSG00000290112, DPYSL5, EIF2B4, SNX17, SPAST, STRN, MDH1, WDPCP, PELI1,
EXOC6B, SFXN5, CCT7, MRPL19, RETSAT, ELMOD3, POLR1A, PTCD3, RPIA, EIF2AK3, ZNF514, ZNF2, ENSG00000289685, ZNF892, ENSG00000289370, TMEM127, CIAO1, POLR1B, IWS1, AMMECR1L, AC012306.2, SAP130, ENSG00000290902, AC097532.2, AC097532.3,
UBXN4, KIF5C, FMNL2, FASTKD1, DYNC1I2, IFT70B, IFT70A, CCDC150, ENSG00000282836, STRADB, TRAK2, SMARCAL1, ENSG00000235042, AAMP, PNKD, TTLL4, GMPPA, AC053503.5, COPS7B, PDE6D, USP40, AGAP1, CAPN10, CAPN10-DT, PPP1R7,
PASK, STK25, ENSG00000289555, SPEF1, ZNF133, LINC00652, LCDR, ENSG00000230400, LOC124904963, ZNF337, ENSG00000226465, TPX2, ENSG00000289492, ASXL1, EIF2S2, AHCY, PIGU, LINC01260, NCOA3, STAU1, ZNFX1, ZFAS1, SNORD12C, ENSG00000274760, ENSG00000277830,
UBE2V1, RTEL1-TNFRSF6B, RTEL1, UCKL1, TCEA2, HSPA13, ATP5PF, GABPA, ITSN1, CRYZL1, ENSG00000237945, ATP5PO, LOC124905013, PEX26, AC016027.1, ENSG00000288683, ZNF74, LZTR1, AC002470.1, PPIL2, ASPHD2, ZMAT5, UQCR10, SF3A1, CCDC157,
KCTD17, SGSM3, RANGAP1, ACO2, GTSE1, GTSE1-DT, TRABD, SETMAR, ITPR1, ITPR1-DT, RAD18, CHCHD4, TMEM43, RPL15, NKIRAS1, AZI2, ZCWPW2, ENSG00000283563, ENTPD3-AS1, EIF1B, POMGNT2, FYCO1, ENSG00000288717, DHX30, ZNF589,
AMT, RBM6, NPRL2, CYB561D2, ENSG00000272104, DCAF1, POC1A, MITF, CPOX, TBC1D23, AC129803.1, CEP97, GTPBP8, AC074044.1, KPNA1, LOC107984000, PDIA5, CHCHD6, SRPRB, AC080128.2, MRPS22, PDCD10, SERPINI1, KLHL24, AP2M1,
PSMD2, PAK2, RUBCN, ZFYVE28, CFAP99, NOP14, GRK4, LRPAP1, ENSG00000288588, ABLIM2, ENSG00000290015, LCORL, TMEM33, ENSG00000249771, NFXL1, KLHL8, MTTP, TRMT10A, GAB1, OTUD4, GATB, ETFDH, C4orf46, CBR4, ENSG00000251445,
ENSG00000271538, UFSP2, CFAP96, CLPTM1L, ENSG00000286388, ZFR, SKP2, LMBRD2, SLC38A9, RAB3C, DIMT1, COX7C, ARSK, SKIC3, CDC25C, DNAJC18, LARS1, TCOF1, CLINT1, PANK3, FBXW11, ENSG00000288799, STK10, KIAA1191, ZNF354A,
ZNF354B, ZFP2, RPP40, LYRM4-AS1, SMIM13, NUP153, ENSG00000272269, ZNF204P, TUBB, GTF2H4, ENSG00000288473, CSNK2B, GPANK1, ENSG00000263020, C2, EHMT2, MOCS1, TUBBP9, TFEB, UBR2, TTBK1, CYP39A1, SLC25A27, FBXO9, LOC128031835,
ZNF451, CEP162, SNX14, AKIRIN2, HACE1, ENSG00000271099, AFG1L, SESN1, CEP57L1, WASF1, CDC40, ZUP1, SF3B5, STXBP5-AS1, PACRG, PRKN, RAMACL, MACC1, GIRGL, CCDC126, MINDY4, MATCAP2, VPS41, GTF2IP4, SPDYE10,
GTF2I, POM121C, PMS2P3, YWHAG, CCDC146, ENSG00000214439, ENSG00000291121, ADAM22, CLDN12, ENSG00000273299, VPS50, BET1, CASTOR3P, ZCWPW1, MEPCE, FIS1, ALKBH4, LRWD1, MIR5090, HBP1, DOCK4, ZNF277, IFRD1, LOC128031837, ENSG00000288640,
SMIM30, ENSG00000289630, ING3, ATP6V1F, FLNC-AS1, UBE2H, ENSG00000244036, EXOC4, LRGUK, SLC35B4, CNOT4, LUC7L2, FMC1, FMC1-LUC7L2, SLC37A3, KRABD3, ZNF862, ABCB8, CDK5, SLC4A2, RNU6-1276P, ESCO2, KIF13B, WRN, PURG,
EIF4EBP1, FGFR1, GGH, RRS1, RRS1-DT, VCPIP1, C8orf44-SGK3, RDH10, RPL7, ELOC, GDAP1, AC103952.1, PABPC1, TMEM74, NUDCD1, ENY2, LINC01609, TBC1D31, C8orf76, CHRAC1, EXOSC4, AC109322.1, ENSG00000290230, DGAT1, RPL8,
MIR6850, DMAC1, SNAPC3, IFT74, PLAA, UBAP2, RN7SKP114, ENSG00000288949, FANCG, LOC101926948, CREB3, TLN1, MIR6853, ZCCHC7, LOC105376034, TRMT10B, CFAP95, CFAP95-DT, TLE4, ISCA1, ZNF169, LINC02603, ZNF782, ZNF189, MRPL50,
TMEM245, ZNF883, ENSG00000291094, SLC31A2, PRPF4, CDC26, DENND1A, PPP6C, GAPVD1, TOR2A, DPM2, CIZ1, DNM1, SLC27A4, ABL1, LOC128092248, FAM78A, PLPP7, UCK1, MED27, BRD3, UBAC1, TXLNG, UBA1, FTSJ1,
GPKOW, CCDC22, ENSG00000230216, ZC4H2, OPHN1, LOC105373244, HDAC8, ENSG00000285547, CHM, PSMD10, ATG4A, UPF3B, BCORL1, ENOX2, ZNF449, ZNF75D, ATP11C, MTM1, TXLNGY, AURKAIP1, MIB2, AL691432.2, CEP104, DFFB, ATP13A2,
ENSG00000288636, ZNF436, ZNF436-AS1, AHDC1, SNHG12, SNORA16A, ZSCAN20, AIRIM, CDCA8, ZNF684, DPH2, ATP6V0B, ENSG00000285649, ERI3, RNF220, MMACHC, CCDC163, CMPK1, NDC1, ATG4C, SERBP1, ALG14, EXTL2, PRMT6, RSBN1,
AL137856.1, CSDE1, MINDY1, SNAPIN, CRTC2, ENTREP3, FDPS, SSR2, LOC105371729, IQGAP3, NPL, EDEM3, PACC1, ANGEL2, TTC13, ARV1, TSNAX, TSNAX-DT, TSNAX-DISC1, ENSG00000287856, ARID4B, GGPS1, TBCE, MTR, DESI2,
AHCTF1, ADO, CC2D2B, ZDHHC16, EXOSC1, ARMH3, ACTR1A, TRUB1, GRK5, TIAL1, PLEKHA1, COMMD9, IFTAP, RAG2, AC068205.2, PSMC3, LPXN, ZFP91, ENSG00000255073, PRPF19, ENSG00000257052, TMEM109, TMEM109-DT, TMEM138, CYB561A3,
TMEM258, FEN1, MIR611, INCENP, AP002793.1, CDC42BPG, RNASEH2C, RAB1B, ENSG00000254762, RPS6KB2, RNF121, XNDC1N, XNDC1N-ZNF705EP-ALG1L9P, ARAP1, STARD10, DNAJB13, RPS3, SNORD15A, USP35, KCTD21, HIKESHI, DDX25, PUS3, AMN1, AMN1-AS1,
DDX23, CSRNP2, PA2G4, SHMT2, AC137834.2, MARS1, ZFC3H1, THAP2, TMTC3, CEP290, RIC8B, ENSG00000257545, RPL6, SIRT4, C12orf43, AC073593.2, ZNF140, KATNAL1, HSPH1, KBTBD6, KBTBD6-DT, MTRF1, BIVM, POGLUT2, BIVM-ERCC5,
PRMT5, PRMT5-DT, ZFHX2, PPP2R3C, PRORP, ENSG00000258790, AL133304.3, WDR89, LOC105370532, MAX, RDH11, ADAM21, SYNJ2BP, SYNJ2BP-COX16, AHSA1, VIPAS39, SNW1, SLIRP-OT1, PAPOLA, ENSG00000260806, VRK1, BUB1B, DNAJC17, ZFYVE19, TMOD3,
MYO1E, RAB8B, SNX1, CIAO2A, MPI, ZNF774, CAPN15, ENSG00000277142, HCFC1R1, THOC6, ZNF200, ZNF174, ZSCAN32, DNAJA3, UBALD1, MGRN1, ZNF500, NFATC2IP, ENSG00000280211, ENSG00000245694, FBXL9P, TMEM208, TSNAXIP1, RANBP10, CENPT,
THAP11, NUTF2, ZFP1, ZNF232, ZNF232-AS1, NUP88, RPAIN, DHX33, ENSG00000262099, ENSG00000279812, RPL26, ENSG00000263809, ENSG00000288750, ARHGAP44, ARHGAP44-AS1, TRIM16, ZNF286A, ENSG00000255104, ZNF624, AC098850.2, AC020558.1, GID4, ATPAF2, LLGL1, FOXO3B,
ZNF286B, TRIM16L, PHF12, ANKRD13B, AC104564.4, NR1D1, ACLY, CBX1, CALCOCO2, PHB1, FBF1, BIRC5, CANT1, LRRC45, CENPX, VAPA, AC006238.1, RNMT, MIMS1, ZNF24, TPGS2, KIAA1328, ATP5F1A, HAUS1, PHLPP1,
TIMM21, FBXO15, MADCAM1, DAZAP1, LINC01775, ZBTB7A, HSD11B1L, MICOS13, DUS3L, BABAM1, ENSG00000269307, DDA1, RPL18A, TMEM161A, ZNF302, SCGB2B2, ENSG00000279329, ZNF181, AC020910.5, ZNF599, ZNF829, ZNF568, PAF1, MED29, SERTAD3,
SERTAD3-AS1, AC006213.2, ENSG00000267191, ZNF230, ZNF230-DT, ZNF222, ENSG00000267022, ENSG00000267144, ZNF235, ENSG00000267173, ZNF285, SYMPK, AP2S1, LIG1, ZSWIM9, LMTK3, LOC105372432, NUCB1, BCL2L12, IRF3, ENSG00000287001, JOSD2, C19orf81, CTU1, NDUFA3,
OSCAR, PRPF31, TFPT, ZNF583, ZNF667-AS1, ZNF667, ZFP28, ZFP28-DT, ZNF460-AS1, ZNF460, ZNF548, ENSG00000269533, ZNF549, ZIK1, ZNF154, ZNF586, ZSCAN18, ERVK3-1, ZNF584, ENSG00000232098, ZNF132, ENSG00000269473, ZNF324B, ZNF446, AC012313.7,
SLC27A5, AC012313.9, MZF1, RDH14, WDCP, ASXL2, KIF3C, TMEM214, PRKD3, PRKD3-DT, GALM, DYNC2LI1, EML6, RPS27A, CLHC1, APLF, FBXO48, AAK1, TTC31, CCDC142, AUP1, HTRA2, SUCLG1, ENSG00000289076, SH2D6,
AC062037.3, TMEM150A, IMMT, AC009309.1, ARID5A, LMAN2L, TXNDC9, EIF5B, R3HDM1, ZRANB3, SPC25, DCAF17, METTL8, CWC22, LINC02610, AC012485.1, ZNF343, ENSG00000256566, MRPS26, AP5S1, RBBP9, CFAP61, CRNKL1, RALGAPA2, NAPB,
AL078587.1, AL078587.2, TTLL9, CHMP4B, ZNF341-AS1, ITCH, ENSG00000289720, TRPC4AP, EDEM2, RBM38, DNAJC28, PRDM15, SLC19A1, HDHD5, HDHD5-AS1, ESS2, UFD1, CDC45, MED15, HSCB, CHEK2, CCDC117, AC004882.3, L3MBTL2, GPD1L,
ELP6, CDC25A, NICN1, ENSG00000283189, MON1A, RBM5, IFRD2, TMEM115, KBTBD8, AC020655.1, ARL6, CLDND1, CLDND1-AS1, QTRT2, CCDC191, SSR3, PRKCI, ABCC5, TACC3, TMEM129, FAM193A, EIF4E, AC019131.1, BDH2, HMGB2,
ENSG00000288728, SAP30, SAP30-DT, ICE1, ICE1-DT, TTC33, TRIM23, TRAPPC13, SHLD3, CERT1, POLK, RPS23, ENSG00000205464, HSD17B4, SEPTIN8, ENSG00000120709, BOD1, THOC3, LMAN2, TMED9, ZNF879, ZNF354C, WRNIP1, JARID2, ENSG00000271888,
ZNF184, AL021918.5, RPP21, CCND3, TAF8, KLHDC3, MEA1, MAD2L1BP, GTPBP2, MCM3, SH3BGRL2, CDK19, CCDC28A, CCDC28A-AS1, AL117344.2, ENSG00000235944, ENSG00000291099, PSMA2, MRPL32, ENSG00000256646, CASTOR2, ENSG00000242073, ZNF394, ZKSCAN5, TAF6,
CNPY4, PRKRIP1, FAM185A, AC105052.5, CTB-30L5.1, CBLL1, CBLL1-AS1, AHCYL2, CHCHD3, RNU6-92P, NUP205, NDUFB2, NDUFB2-AS1, NOS3, TMUB1, ABCF2, ABCF2-H2BK1, PCM1, NAT1, INTS9, HMBOX1, UBXN8, NSD3, AC087623.2, SNX16,
LINC02235, POP1, RIDA, SAMD12, ENSG00000281641, DERL1, GFUS, MAF1, MYORG, AL512604.3, EBLN3P, AL161782.1, AL353752.2, ERP44, INVS, NR6A1, ZNF79, CDK9, MIR3960, MIR2861, ENSG00000204055, MSL3, PRAF2, FAM120C, WNK3,
FOXO4, COX7B, TBC1D8B, RBM41, VAMP7, BCORP1, MRPL20, PHF13, KLHL21, TMEM222, SLC35A3, AC118553.1, ENSG00000283761, AC104506.1, ATXN7L2, SEC22B, KIF11, BORCS7, ENSG00000270316, AL358790.1, RPLP2, TUT1, ENSG00000255508, PYGM, MRPL11,
PLEKHB1, ADIPOR2, USP5, KRR1, USP30, PPTC7, KBTBD7, DCUN1D2, SLC9D1, SLC39A9, ERH, TTLL5, ERG28, ADCK1, ENSG00000275198, PPIB, CLPX, GSPT1, CEP20, STX1B, ZNF668, ZNF646, TERF2, FCSK, TIMM22,
WDR81, MIR22HG, ENSG00000227495, PHF23, FAM222B, ERAL1, HEXIM2, ENSG00000224505, ENDOV, RNF213-AS1, TXNL1, ENSG00000279433, ADAT3, SCAMP4, TIMM13, RFX1, AC022098.4, AKAP8, AC005785.1, MRPL34, SUGP1, MAU2, LINC00662, LINC02987, SIPA1L3,
WDR87, ZNF780B, SNRPA, ACTMAP, ZNF283, PIH1D1, TMC4, ZNF805, ZNF304, AC005261.2, ZNF814, ZNF135, ZNF837, RPS7, LOC124907726, GTF3C2, GTF3C2-AS2, MRPL33, CHAC2, RAB1A, C2orf42, DQX1, LOC105373496, CARF, WDR12,
CSNK2A1, AL109837.3, ENSG00000215452, ADNP, ADNP-AS1, SALL4, RPS21, RPS21-DT, MRPS25, PTPN23, PTPN23-DT, FHIT, ZBTB11, ZBTB11-AS1, RNA5SP137, AC131235.3, ABCF3, LETM1, METTL14-DT, DMXL1, ENSG00000249494, TTC1, Y_RNA, C5orf58, ARL10,
NOP16, HIGD2A, TRIM52, ENSG00000248275, H4C5, ZNF165, AL121944.1, ATF6B, PFDN6, WDR46, MIR6834, GLO1, ATG5, SNX3, ENSG00000286562, ENSG00000290835, SP4, ENSG00000290069, NT5C3A, ENSG00000290830, RAB19, ARHGAP39, PUM3, ENSG00000289552, LINGO2,
DNAJB5, DNAJB5-DT, RBM18, MRRF, MTCO3P12, MTATP8P1, MTATP6P1, LINC01409, ENSG00000291215, ENSG00000225880, LINC01128, ENSG00000230021, VAMP3, LINC02606, CLSTN1, FBXO42, ENSG00000186301, CROCCP2, DDOST, LYPLA2, ENSG00000259984, GPATCH3, SRSF4, MECR, AGO3,
GNL2, AL513220.1, PPIH, AL139289.3, DMAP1, ZSWIM5, BTF3L4, MAGOH, MAGOH-DT, TTC4, ITGB3BP, EFCAB7, LRRC8B, AL596214.1, ZNF326, DR1, ENSG00000223745, TRMT13, SASS6, PSRC1, GNAI3, ENSG00000290117, AHCYL1, LRIF1, AL360270.3,
LOC101928718, NRAS, WARS2, WARS2-AS1, RNVU1-19, AC253572.2, RNVU1-27, SF3B4, TARS2, JTB, JTB-DT, TPM3, GBA1, KHDC4, GPATCH4, ETV3, UFC1, SDHC, AL592295.4, AL592295.5, ATF6, ATF6-DT, MPC2, BLZF1, NME7,
CACYBP, LOC105371622, MRPS14, TOR1AIP1, AL353708.3, RNF2, DDX59, DDX59-AS1, PPP1R12B, TMEM183A, PPP1R15B, ENSG00000288934, TMCC2, DTL, INTS7, SEPTIN7P13, C1orf35, MRPL55, LOC124904559, GTPBP4, AL359878.1, WDR37, SUV39H2, ENSG00000272853, EPC1,
EPC1-AS1, ENSG00000233825, BMS1, ENSG00000254929, CTNNA3, DNAJC12, USP54, AC073389.1, BMS1P4-AGAP5, GLUD1P3, BMS1P4, ENSG00000290737, NDST2, ENSG00000272916, ADK, AP3M1, GHITM, MINPP1, MIR4678, ENSG00000286445, BTAF1, FRA10AC1, TM9SF3, CFAP43, TUBGCP2,
ZNF511, ZNF511-PRAP1, RNH1, RRM1, CTR9, USP47, PSMA1, ENSG00000256206, HPS5, GTF2H1, LIN7C, BDNF-AS, ARL14EP, ARL14EP-DT, DNAJC24, DCDC1, CSTF3, CSTF3-DT, NAT10, PDHX, APIP, ALKBH3, ENSG00000246250, CKAP5, LRP4-AS1,
CSTPP1, CELF1, MRPL16, VPS37C, FADS2, FADS1, AP001458.1, B3GAT3, INTS5, WDR74, RTN3, NAA40, OTUB1, SF1, ENSG00000269038, SAC3D1, CDCA5, ZFPL1, ZNHIT2, AP003068.3, ENSG00000278952, SYVN1, ZNRD2, ENSG00000260233, KAT5,
YIF1A, BBS1, KMT5B, IGHMBP2, MRPL21, PDE2A, SPCS2, XRRA1, NDUFC2, NDUFC2-KCTD14, FAM76B, CEP57, MPZL3, CCDC15, CCDC15-DT, LOC101929473, KDM5A, COPS7A, AC125494.3, ENSG00000288814, C1R, PEX5, AC018653.1, NECAP1, ENSG00000279865,
MAGOHB, MIR613, EPS8, STRAP, ALG10B, PPHLN1, ZCRB1, ENSG00000273015, ATG101, AAAS, CBX5, HNRNPA1, COPZ1, MIRLET7IHG, AC048341.2, TBK1, AC135279.4, CPSF6, TBC1D15, OSBPL8, ENSG00000257526, ZDHHC17, METTL25, CCDC59, LINC02453,
ALDH1L2, ARPC3, PRKAB1, PRKAB1-AS1, MPHOSPH9, MTRFR, GTF2H3, EIF2B1, UBC, MIR5188, PXMP2, POLE, ENSG00000256632, ZNF84, ZNF84-DT, HMGB1, BRCA2, ZAR1L, MRPS31, GTF2F2, SPRYD7, ING1, ARHGEF7, AL353704.1, PCID2,
CUL4A, ENSG00000259130, METTL3, NGDN, NRL, IPO4, AL136295.17, AP4S1, STRN3, NUBPL, ENSG00000257155, ENSG00000151327, FKBP3, RPS29, RN7SL1, RN7SL2, AL627171.1, ENSG00000282885, SOCS4, WDHD1, TIMM9, KIAA0586, TRMT5, SLC38A6, ATP6V1D,
EIF2S1, SRSF5, ALKBH1, SLIRP, TSHR, PSMC1, UBR7, GON7, GLRX5, SNHG10, ATG2B, GSKIP, MARK3, EMC4, SPRED1, GPR176, GPR176-DT, KNSTRN, KNL1, HAUS2, LRRC57, ENSG00000285942, BLOC1S6, ENSG00000260170, SHC4,
EID1, POLR2M, MAP2K1, SMAD3-AS1, ARIH1, ENSG00000261423, EDC3, TMED3, POLG, POLG-DT, AP3S2, WDR24, Z92544.2, TSR3, GNPTG, TBL3, ENSG00000277602, LOC101929566, ZNF213-AS1, ZNF213, SLX4, TRAP1, ENSG00000140650, TMEM186, COQ7,
COQ7-DT, TNRC6A, LCMT1, LCMT1-AS1, AC133550.3, PPP4C, CD2BP2, ENSG00000260219, PRR14, PHKG2, RNF40, CFAP119, KAT8, AC135050.5, ZNF843, RUSF1, RUSF1-DT, DNAJA2, DNAJA2-DT, N4BP1, ENSG00000289119, CIAPIN1, COQ9, POLR2C, DUS2,
DDX28, PDF, DDX19A, DDX19A-DT, CMTR2, LOC102723786, ATXN1L, MON1B, VAT1L, MAF, MTHFSD, FLJ30679, VPS53, GLOD4, MRM3, INPP5K, PITPNA-AS1, PRPF8, AC130343.2, TXNDC17, KIAA0753, LOC122526780, NEURL4, ZBTB4, ENSG00000181222,
NDEL1, SCO1, ADPRM, COX10, COX10-DT, COPS3, MED9, DRG2, TNFAIP1, IFT20, SUPT6H, SDF2, LRRC37B, ENSG00000264300, CCT6B, ZNF830, AP2B1, CWC25, MIR4727, RPL23, SNORA21, MED1, SMARCE1, AC073508.3, HSD17B1-AS1,
PSMC3IP, AC067852.5, VPS25, BRCA1, DHX8, TMEM101, DBF4B, ENSG00000262879, SPAG9, MTMR4, ENSG00000289147, DHX40, CLTC, AC091271.1, VMP1, PTRH2, DCAF7, ENSG00000288894, TACO1, CCDC47, DDX42, DDX5, CEP95, KPNA2, AMZ2,
AC005332.1, RAB37, ATP5PD, KCTD2, TMEM94, NPLOC4, TSPAN10, MCRIP1, ANAPC11, ALYREF, ASPSCR1, DUS1L, CCDC57, GNAL, PRELID3A, RPRD1A, ARK2N, C18orf32, AC100778.3, MIR1539, WDR7, NEDD4L, VPS4B, PTBP1, NDUFS7,
SPPL2B, LSM7, DOHH, DPP9, CATSPERD, LONP1, GTF2F1, ENSG00000214347, MIR6790, ZNF266, ENSG00000287275, ENSG00000196605, FBXL12, UBL5, EIF3G, TYK2, TMED1, C19orf38, YIPF2, TIMM29, WDR83OS, ENSG00000269590, FBXW9, FARSA, ADGRE3,
ZNF333, EPS15L1, ENSG00000289330, GTPBP3, ATP13A1, CEP89, FAAP24, ZNF792, RBM42, MAP4K1, EIF3K, HNRNPL, SUPT5H, HNRNPUL1, SMG9, QPCTL, SNRPD2, ZNF175, ENSG00000289967, ZNF616, HSPBP1, U2AF2, ZNF787, ZSCAN5A, ZNF471,
ZNF264, ZNF543, ZNF547, TRAPPC2B, ENSG00000268133, ZNF418, ZNF256, EIPR1, ADI1, LOC124907725, RSAD2, AC093904.1, OST4, CAD, ZNF513, IFT172, RMDN2, GEMIN6, THADA, PSME4, ACYP2, AFTPH, ENSG00000260101, C1D, SNRNP27,
TPRKB, PCGF1, DOK1, UNC50, COA5, AC012360.2, TSLIG2, ENSG00000272994, ACTR3, AC110769.2, NIFK, SMPD4, MZT2B, SMPD4BP, MZT2A, G3BP1P1, ARL6IP6, PRPF40A, SSB, ENSG00000237298, ZC3H15, WDR75, ENSG00000288866, OSGEPL1, OSGEPL1-AS1,
DNAH7, ORC2, ENSG00000183308, NDUFB3, HYCC2, NDUFS1, EEF1B2, CREB1, ENSG00000223725, XRCC5, ARPC2, RNF25, STK36, ANKZF1, ATG9A, PSMD1, NUCLEOLIN, ATG16L1, COPS8, COPS8-DT, UBE2F, UBE2F-SCLY, SCLY, MTERF4, ENSG00000289253,
ATG4B, THAP4, SNRPB, IDH3B, ENSG00000228293, UBOX5, FASTKD5, TMEM230, SPTLC3, SEC23B, NXT1, ENSG00000234832, LINC01721, APMAP, AL035661.2, ENSG00000290901, PDRG1, XKR7, SCAND1, AL035420.1, RAB5IF, NDRG3, RBL1, AL136172.1, SNHG11,
DNTTIP1, WFDC3, ZNF334, AL161937.1, DPM1, MOCS3, RTF2, STX16, STX16-NPEPL1, DIDO1, GID8, TPD52L2, ENSG00000268858, ENSG00000290226, PRPF6, USP16, AF129075.2, RCAN1, BRWD1, ENSG00000255568, WDR4, RRP1, ENSG00000260924, ENSG00000289481, TRMT2A,
RANBP1, THAP7, THAP7-AS1, HPS4, SRRD, NF2, EIF4ENIF1, AL096701.4, EIF3D, PICK1, TNRC6B, ENSG00000261202, ZC3H7B, PHF5A, SNU13, C22orf46P, RRP7A, NCAPH2, LMF2, THUMPD3, AC026191.1, MKRN2, CCDC174, RBSN, ENSG00000289750,
RAB5A, EFHB, TGFBR2, CLASP2, MLH1, EPM2AIP1, WDR48, SCN11A, SEC22C, NKTR, ENSG00000186448, ENSG00000233509, EXOSC7, ZDHHC3, LARS2, SCAP, CCDC51, TMA7, QRICH1, ENSG00000290315, TUSC2, RAD54L2, RPL29, DCP1A, SELENOK,
ENSG00000289063, TASOR, DENND6A, DENND6A-DT, RPP14, HTD2, ATXN7, PSMD6, TRMT10C, ATP6V1A, NAA50, AC108693.2, TMEM39A, RABL3, GTF2E1, WDR5B, ENSG00000242531, WDR5B-DT, HACD2, ENSG00000239523, SEC61A1, RAB7A, ACAD9, ACAD9-DT, ISY1,
ISY1-RAB43, ENSG00000288996, TMCC1, MRPL3, LOC105374114, TOPBP1, ENSG00000291042, ATR, PFN2, TSC22D2, SERP1, AC092944.1, IFT80, SMC4, KPNA4, KRT8P12, MYNN, SEC62, FHL1P1, PHC3, TTC14, TTC14-DT, FAM131A, MAP3K13, TRA2B,
DNAJB11, TBCCD1, TFRC, PCYT1A, PIGG, ZNF721, ACOX3, TRMT44, NCAPG, DCAF16, ZCCHC4, SLC30A9, SCFD2, SRD5A3-AS1, YTHDC1, ANKRD17, ANKRD17-DT, RCHY1, THAP6, HNRNPD, ENSG00000272677, SEC31A, H2AZ1, ENSG00000245322, NFKB1,
AF213884.3, GSTCD, INTS12, ZGRF1, LARP7, ANK2, CAMK2D, EXOSC9, SMARCA5, ANAPC10, ABCE1, ENSG00000285713, SH3D19, NAF1, PALLD, AC080188.1, CYP4V2, FLJ38576, ENSG00000188002, SDHAP3, ZNF622, ENSG00000289112, NIPBL, NIPBL-DT, NUP155,
EGFLAM-AS1, PLK2, IPO11, PPWD1, CENPK, SREK1, AC025442.1, AK6, RAD17, TAF9, BDP1, MRPS27, ANKRA2, UTP15, HOMER1, TENT2, MTX3, POLR3G, MBLAC2, SLF1, KIAA0825, AC025766.1, NUDT12, FER, WDR36,
AC008572.1, FEM1C, TMED7, TMED7-TICAM2, PHAX, BRD8, KIF20A, ETF1, ENSG00000289155, HARS2, HARS1, ENSG00000288892, GRPEL2, ENSG00000285736, DCTN4, RARS1, UBTD2, RPL26L1, RPL26L1-AS1, CPEB4, FAF2, FAM193B, ENSG00000272459, EXOC2, ENSG00000271727,
RIPK1, EEF1E1, LOC105374910, ENSG00000265818, ENSG00000276019, ZSCAN26, ENSG00000276302, ZSCAN23, ENSG00000224157, PRR3, GNL1, MICA, PRRC2A, ENSG00000289375, VARS1, RGL2, ENSG00000289100, SNRPC, TAF11, TBC1D22B, TMEM217, TMEM217B, CMTR1, NFYA, OARD1,
MRPL2, KLC4, DST, BEND6, KIAA1586, PHIP, DOP1A, SLC35A1, COQ3, PNISR, ENSG00000228506, CCNC, LIN28B, LIN28B-AS1, FIG4, AK9, RPF2, NCOA7, CENPW, LTV1, ZDHHC14, TMEM181, LOC112267977, LINC03014, LINC03015,
ZFAND2A, ZFAND2A-DT, ZNF890P, ZNF12, POLR1F, NUP42, PLEKHA8, BBS9, ENSG00000228015, HERPUD2, HERPUD2-AS1, ANLN, C7orf25, TMEM248, POM121, AC211476.2, EIF4H, RFC2, LINC03009, PCLO, DMTF1, DMTF1-AS1, CFAP69, ENSG00000289836, ENSG00000105793,
ENSG00000280440, TRIM4, PMS2P1, ENSG00000272752, ENSG00000290682, PPP1R35, PPP1R35-AS1, PMPCB, SND1, ENSG00000240790, METTL2B, AC083880.1, SSBP1, WEE2-AS1, LOC728743, ESYT2, ZNF596, ENSG00000223508, AC004908.2, NAT2, TRIM35, PTK2B, ENSG00000247134, ERLIN2, LOC102723701,
CRH, MYBL1, TRAM1, LACTB2-AS1, VIRMA, VIRMA-DT, POLR2K, SLC25A32, DCAF13, EIF3H, UTP23, MTBP, MRPL13, AC068228.3, RNF139, RNF139-DT, JRK, SCRIB, RECQL4, LRRC14, ZNF251, COMMD5, C8orf33, CDC37L1, CDC37L1-DT,
RIC1, INCR1, HAUS6, CAAP1, AL162388.2, NDUFB6, APTX, SMU1, FAM219A, DNAI1, PIGO, PIGO-AS1, ZBTB5, ZNF658, SPTLC1, BICD2, SLC71A2, AOPEP, AL157936.1, ERCC6L2-AS1, ERCC6L2, TSTD2, NCBP1, RAD23B, ELP1,
ABITRAM, WDR31, DELEC1, FBXW2, B3GALT9, ARPC5L, ENSG00000289285, LRSAM1, RPL12, ZER1, LRRC8A, KYAT1, TOR1A, NUP214, DNLZ, SSNA1, ANAPC2, NELFB, BX255925.4, EHMT1, ARRDC1-AS1, SYAP1, FUNDC1, LAS1L, RPL39
